Disease: Peritoneal adhesion
Species: Homo sapiens
Database: DisGeNET, all sources
UMLS: C0156181
Class: Acquired Abnormality

Score 0.1 to 0.3 (2):
- SERPINE1 (serpin family E member 1)
- SDHA (succinate dehydrogenase complex flavoprotein subunit A)

Score below 0.1, mostly text-mined (30):
- TGFB1 (transforming growth factor beta 1)
- IL1B (interleukin 1 beta)
- IL6 (interleukin 6)
- TNF (tumor necrosis factor)
- VEGFA (vascular endothelial growth factor A)
- C20orf181 (chromosome 20 putative open reading frame 181)
- ACTB (actin beta)
- CD44 (CD44 molecule (IN blood group))
- CD68 (CD68 molecule)
- CCN2 (cellular communication network factor 2)
- CX3CR1 (C-X3-C motif chemokine receptor 1)
- EGR1 (early growth response 1)
- EZH2 (enhancer of zeste 2 polycomb repressive complex 2 subunit)
- ICAM1 (intercellular adhesion molecule 1)
- IL1A (interleukin 1 alpha)
- IL1RN (interleukin 1 receptor antagonist)
- IL13 (interleukin 13)
- IL15 (interleukin 15)
- ITGA5 (integrin subunit alpha 5)
- ITGAV (integrin subunit alpha V)
- MEFV (MEFV innate immunity regulator, pyrin)
- SERPINB2 (serpin family B member 2)
- ABCB1 (ATP binding cassette subfamily B member 1)
- PLAT (plasminogen activator, tissue type)
- PLG (plasminogen)
- TGFB3 (transforming growth factor beta 3)
- MSLN (mesothelin)
- PDPN (podoplanin)
- TBC1D9 (TBC1 domain family member 9)
- ZNF300P1 (zinc finger protein 300 pseudogene 1)
